Compound: LORECLEZOLE
Species: Homo sapiens
Database: Probes & Drugs

Targets (11):
- MAPT (microtubule associated protein tau): biochemical pActivity 4.35
- ALDH1A1 (aldehyde dehydrogenase 1 family member A1): biochemical pActivity 4.4
- CYP3A4 (cytochrome P450 family 3 subfamily A member 4): biochemical pActivity 6.5
- TSHR (thyroid stimulating hormone receptor): biochemical pActivity 4.8
- GABRA1 (gamma-aminobutyric acid type A receptor subunit alpha1): cellular pActivity 4.96
- HPGD (15-hydroxyprostaglandin dehydrogenase): biochemical pActivity 4.85
- GABRA6 (gamma-aminobutyric acid type A receptor subunit alpha6): cellular pActivity 4.42
- GABRG2 (gamma-aminobutyric acid type A receptor subunit gamma2): cellular pActivity 4.42
- CYP1A2 (cytochrome P450 family 1 subfamily A member 2): biochemical pActivity 7.2
- LEF: biochemical pActivity 4.5
- GABRB3 (gamma-aminobutyric acid type A receptor subunit beta3): cellular pActivity 4.42
